heterochromatin
Homo sapiens, Harmonizome dataset GO Cellular Component Annotations 2015

A compact and highly condensed form of chromatin. (Gene Ontology, GO_0000792)

Link: http://amigo.geneontology.org/amigo/term/GO:0000792
Set type: cellular component

Genes (66):
- ATRX (ATRX chromatin remodeler)
- BAZ1B (bromodomain adjacent to zinc finger domain 1B)
- BAZ2A (bromodomain adjacent to zinc finger domain 2A)
- CBX1 (chromobox 1)
- CBX2 (chromobox 2)
- CBX3 (chromobox 3)
- CBX5 (chromobox 5)
- CBX6 (chromobox 6)
- CBX7 (chromobox 7)
- CBX8 (chromobox 8)
- CDKN2A (cyclin dependent kinase inhibitor 2A)
- CENPC (centromere protein C)
- CHD5 (chromodomain helicase DNA binding protein 5)
- CNOT12 (CCR4-NOT transcription complex subunit 12)
- DAXX (death domain associated protein)
- DNMT1 (DNA methyltransferase 1)
- DNMT3A (DNA methyltransferase 3 alpha)
- DNMT3B (DNA methyltransferase 3 beta)
- EED (embryonic ectoderm development)
- EME1 (essential meiotic structure-specific endonuclease 1)
- ESCO2 (establishment of sister chromatid cohesion N-acetyltransferase 2)
- FOXC1 (forkhead box C1)
- H1-4 (H1.4 linker histone, cluster member)
- H1-5 (H1.5 linker histone, cluster member)
- H2AZ1 (H2A.Z variant histone 1)
- HDAC2 (histone deacetylase 2)
- HELLS (helicase, lymphoid specific)
- HMGA1 (high mobility group AT-hook 1)
- HMGA2 (high mobility group AT-hook 2)
- IKZF1 (IKAROS family zinc finger 1)
- INCENP (inner centromere protein)
- KMT5C (lysine methyltransferase 5C)
- LRWD1 (leucine rich repeats and WD repeat domain containing 1)
- MACROH2A1 (macroH2A.1 histone)
- MBD1 (methyl-CpG binding domain protein 1)
- MBD2 (methyl-CpG binding domain protein 2)
- MBD3 (methyl-CpG binding domain protein 3)
- MECP2 (methyl-CpG binding protein 2)
- MPHOSPH8 (M-phase phosphoprotein 8)
- NCAPD3 (non-SMC condensin II complex subunit D3)
- ORC2 (origin recognition complex subunit 2)
- PCGF2 (polycomb group ring finger 2)
- PHC1 (polyhomeotic homolog 1)
- PHC2 (polyhomeotic homolog 2)
- RING1 (ring finger protein 1)
- RNF2 (ring finger protein 2)
- RRP1B (ribosomal RNA processing 1B)
- RRP8 (ribosomal RNA processing 8)
- SALL1 (spalt like transcription factor 1)
- SALL4 (spalt like transcription factor 4)
- SATB1 (SATB homeobox 1)
- SIRT1 (sirtuin 1)
- SIRT2 (sirtuin 2)
- SIRT6 (sirtuin 6)
- SMARCA4 (SWI/SNF related BAF chromatin remodeling complex subunit ATPase 4)
- SMARCAD1 (SNF2 related chromatin remodeling ATPase with DExD box 1)
- SUV39H1 (SUV39H1 histone lysine methyltransferase)
- SUV39H2 (SUV39H2 histone lysine methyltransferase)
- SUZ12 (SUZ12 polycomb repressive complex 2 subunit)
- TCP1 (t-complex 1)
- TOP2B (DNA topoisomerase II beta)
- TRIM28 (tripartite motif containing 28)
- UBA1 (ubiquitin like modifier activating enzyme 1)
- UHRF1 (ubiquitin like with PHD and ring finger domains 1)
- UHRF2 (ubiquitin like with PHD and ring finger domains 2)
- ZFP57 (ZFP57 zinc finger protein)
